Micall1
Mus musculus, miEAA, miRTarBase mature

microRNAs (4):
mmu-miR-466k, mmu-miR-466i-5p, mmu-miR-466d-5p, mmu-miR-466l-5p
